interleukin-27-mediated signaling pathway
Canis lupus familiaris, Gene Ontology annotations

The series of molecular signals initiated by interleukin-27 binding to a receptor on the surface of a target cell, and ending with the regulation of a downstream cellular process, e.g. transcription.

Identifier: GO:0070106
Synonyms: IL-27-mediated signaling pathway; IL27RA/IL6ST signaling pathway; interleukin-27-mediated signalling pathway
Parent terms: is a cytokine-mediated signaling pathway
Aspect: biological process
Evidence codes: IBA biological aspect of ancestor; IEA electronic annotation

Genes annotated directly (5):
- OAS2 (2'-5'-oligoadenylate synthetase 2): involved in, IBA; IEA
- LOC477518 (oligoadenylate synthetase-like 2): involved in, IBA; IEA
- OAS3 (2'-5'-oligoadenylate synthetase 3): involved in, IBA
- OAS1 (2'-5'-oligoadenylate synthetase 1): involved in, IBA; IEA
- IL27RA (interleukin 27 receptor subunit alpha): involved in, IEA
